Relations of Homo sapiens TENM1 in curated interaction databases, through Pathway Commons

TENM1 interacts with APBB1 (BioGRID) [PMID 25648896]; BEX1 (BioGRID) [PMID 25648896]; CSNK2B (BioGRID) [PMID 25648896]; FIBP (BioGRID) [PMID 25648896]; FZR1 (BioGRID) [PMID 33306668]; H2BC21 (IntAct/BioGRID) [PMID 30021884]; HINT1 (BioGRID) [PMID 25648896]; MACF1 (BioGRID) [PMID 25648896]; MBD1 (BioGRID) [PMID 15777793]; NEK4 (IntAct/BioGRID) [PMID 25798074]; NUBP1 (BioGRID) [PMID 25648896]; PICALM (BioGRID) [PMID 25648896]; POLR2J (BioGRID) [PMID 25648896]; PTPN12 (BioGRID) [PMID 25648896]; RAB7A (BioGRID) [PMID 34432599]; RACK1 (BioGRID) [PMID 25648896]; RNF43 (BioGRID) [PMID 34702444]; SORBS1 (BioGRID) [PMID 15777793]; TMEM17 (BioGRID) [PMID 26638075]; YES1 (IntAct) [PMID 35044719]; ZFP36L2 (BioGRID) [PMID 29449217].